Organism: Homo sapiens
Source: Harmonizome
Gene-disease associations curated from genetic association studies

## reading disabilities
disease cluster belonging to disease group other (Genetic Association Database)
Genes: DCDC2, KIAA0319

## tramadol pharmacokinetics
disease cluster belonging to disease group unknown (Genetic Association Database)
Genes: CYP2D6

## phenotypic heterogeneity
disease cluster belonging to disease group other (Genetic Association Database)
Genes: AR

## hypercalciuria; nephrolithiasis
disease cluster belonging to disease group metabolic (Genetic Association Database)
Genes: SLC26A6

## sn-38 pharmacokinetics
disease cluster belonging to disease group unknown (Genetic Association Database)
Genes: UGT1A1

## polycystic ovary syndrome; testosterone
disease cluster belonging to disease group metabolic (Genetic Association Database)
Genes: CYP11A1

## schizotypal traits
disease cluster belonging to disease group psych (Genetic Association Database)
Genes: SLC6A4

## cyclosporine a
disease cluster belonging to disease group renal (Genetic Association Database)
Genes: ABCB1, CYP3A5

## preeclampsia; abruptio placentae
disease cluster belonging to disease group reproduction (Genetic Association Database)
Genes: AGT, NOS3

## in vitro fertilization.
disease cluster belonging to disease group reproduction (Genetic Association Database)
Genes: PRNP

## age
A temporal measurement of the time period elapsed since an identifiable point in the life cycle of an organism. If a developmental stage is specified, the identifiable point would be the beginning of that stage. Otherwise the identifiable point must be specified such as planting (e.g. 3 days post planting). (Experimental Factor Ontology, EFO_0000246)
Genes: ACE, HLA-A

## encephalopathies, transmissible spongiform
disease cluster belonging to disease group neurological (Genetic Association Database)
Genes: PRND, PRNP

## cocaine dependence.
A drug dependence that is a psychological dependency on the regular use of cocaine. (Human Disease Ontology, DOID_9975)
Genes: DRD2

## behcet syndrome; panuveitis
disease cluster belonging to disease group immune (Genetic Association Database)
Genes: MTHFR

## neurofibromatosis1; noonan syndrome
disease cluster belonging to disease group cancer (Genetic Association Database)
Genes: NF1, PTPN11

## tangier disease
OMIM mapping confirmed by DO. [LS]. (Human Disease Ontology, DOID_1388)
Genes: ABCA1

## homocystinuria
An amino acid metabolic disorder that involves an accumulation of homocysteine in the serum and an increased excretion of homocysteine in the urine. (Human Disease Ontology, DOID_9263)
Genes: CBS, FOLR1, NOS3

## bronchopulmonary dysplasia; chorioamnionitis
disease cluster belonging to disease group cardiovascular (Genetic Association Database)
Genes: TNF

## supravalvular aortic stenosis
Genes: ELN

## sick sinus syndrome
Xref MGI. (Human Disease Ontology, DOID_13884)
Genes: KCNJ3, KCNJ5

## bpes
Genes: FOXL2

## serotonergic function
disease cluster belonging to disease group unknown (Genetic Association Database)
Genes: SLC6A4

## altitude adaptation
disease cluster belonging to disease group other (Genetic Association Database)
Genes: NOS3

## prostate enlargement
disease cluster belonging to disease group cancer (Genetic Association Database)
Genes: AR, SRD5A2

## neurofibromatosis 1; spasms, infantile
disease cluster belonging to disease group developmental (Genetic Association Database)
Genes: NF1

## warfarin
A hydroxycoumarin that is 4-hydroxycoumarin which is substituted at position 3 by a 1-phenyl-3-oxo-1-butyl group. (Chemical Entities of Biological Interest Ontology, CHEBI_10033)
Genes: CACNA1C, CDHR3, CYP2C9, CYP4F2, STX4, VKORC1

## mammographic measurments
disease cluster belonging to disease group other (Genetic Association Database)
Genes: GH1, GHRHR

## septicemia in preterm infants
disease cluster belonging to disease group other (Genetic Association Database)
Genes: IL6

## diabetic retinopathy;
Disease of the RETINA as a complication of DIABETES MELLITUS. It is characterized by the progressive microvascular complications, such as ANEURYSM, interretinal EDEMA, and intraocular PATHOLOGIC NEOVASCULARIZATION. (Experimental Factor Ontology, EFO_0003770)
Genes: MMP2, MMP9

## melanoma; uveal neoplasms
disease cluster belonging to disease group cancer (Genetic Association Database)
Genes: BRCA2, GNAQ, MICA


Collection: GAD Gene-Disease Associations
